Compound: PD232046
Species: Homo sapiens
Database: Probes & Drugs

Targets (7):
- CYP1A2 (cytochrome P450 family 1 subfamily A member 2): biochemical pActivity 4.9
- CYP2C19 (cytochrome P450 family 2 subfamily C member 19): biochemical pActivity 5.3
- CYP2C9 (cytochrome P450 family 2 subfamily C member 9): biochemical pActivity 5.55
- MAPT (microtubule associated protein tau): biochemical pActivity 4.75
- TSHR (thyroid stimulating hormone receptor): biochemical pActivity 5.0
- CYP3A4 (cytochrome P450 family 3 subfamily A member 4): biochemical pActivity 4.6
- CYP2D6 (cytochrome P450 family 2 subfamily D member 6 (gene/pseudogene)): biochemical pActivity 5.85
